Organism: Homo sapiens
Source: DGIdb

Targets (5):
- KCNJ11 (potassium inwardly rectifying channel subfamily J member 11): blocker; ChEMBL
- G6PD (glucose-6-phosphate dehydrogenase): PharmGKB
- ABCC8 (ATP binding cassette subfamily C member 8): blocker; ChEMBL, TTD
- KDM4A (lysine demethylase 4A): DTC
- KCNJ1 (potassium inwardly rectifying channel subfamily J member 1): TEND, TdgClinicalTrial

Compound: GLICLAZIDE
